Organism: Homo sapiens
Source: ChEA3 tissue library, fibroblast
Content: genes co-expressed with the factor in samples of this tissue

Co-expressed genes (300):
RP11-366M4.19, PRAMEF22, RP11-402P6.2, KRT125P, OR5BB1P, TRIM60P13, TRAV3, ACTL9, NPAP1P4, SPO11, ANKRD66, OR6B3, TCP11X2, HDGFL1, OR52N3P, PNPT1P2, OR2T6, OR51L1, RP11-88L20.1, OR5M3, AC005255.6, AP000403.3, FMO10P, RP11-768G3.1, RP11-534P19.1,
MTND1P28, IFNA16, UGT2B29P, RP11-170L3.7, MTND3P13, NDUFS5P4, OR5T3, AC018880.1, RP11-59D5__B.3, RP11-468N14.5, CLUHP11, PIGPP4, HIRAP1, AC136352.1, C1QL1P1, USP17L27, USP17L28, USP17L29, USP17L30, OR14C36, FTHL17, RP11-501H19.2, GARIN3, RP11-626K17.5, MARK2P13,
OR10G6, GLUD1P9, RP11-282M24.1, NIP7P1, RP11-182E14.1, RP11-179G8.1, KLK15, LIPT1P1, MTND4P5, SAGE3P, OPN1MW3, AC092638.1, OR7G2, OR8A2P, SLC20A1P3, SLC2A7, RPL32P35, C16orf78, AC093063.2, SCGN, FATE1, FAM24A, VN2R1P, OR6C75, MTND5P35,
RP11-399F4.1, SPATA31D4, OR1M1, CARTPT, RP11-589N15.1, OR2G6, ZNF646P1, PASD1, RP11-334E6.4, LYZL2, DNAJB8, OR4F7P, OTP, OR11H2, LONRF2P2, OR13A1, SPATA31D3, OR4Q1P, OR5AC4P, APCS, THEMIS3P, IRF5P1, RP11-50I19.1, RP11-434H6.2, MED15P8,
UBTFL1, FAM166AP6, OR1I1, RP11-358N4.6, IFNL3, PABPC1P8, RP11-746P2.6, POTEA, POM121L3P, FABP9, RP11-380D15.2, RP4-591B8.3, GFRA4, MTND4P27, NCR2, RP11-314A15.3, TRPV5, RP11-16P20.2, SLC22A12, NPAP1P6, FAM47A, GOLGA8EP, HORMAD2, RP11-342M1.6, OR2AP1,
ABCD1P2, SLC34A1, PRAMEF34P, CCR2, PPP1R2C, BNIP3P41, KRTAP10-7, SPATA31A6, CROCCP1, GTF2F2P2, EI24P3, ADAM2, GPR42, PAWRP1, RP11-815J4.5, RNF152P1, RP11-126O22.9, SLC10A2, MTND2P18, LYPLA1P1, OR6C3, AC090954.5, AKAP4, PPIAP17, LA16C-60G3.6,
ITIH6, RPSAP68, FAM187B2P, RP11-548K12.5, NXF2B, P2RY10BP, PRR35, FABP3P2, LCN8, KRTAP9-12P, SIGLEC12, GLDCP1, SPZ1, IL17A, RP11-692E14.1, RP11-104H15.12, FMR1NB, SPATA31F2P, KRT18P50, HSD3BP2, RP11-433P17.1, RP11-104C4.2, GRAMD4P2, MAGEB1, GAS2L1P1,
PRAMEF15, MGAM2, VN2R3P, RFPL3, AGR3, ZNF541, OR51I2, CTAGE16P, SUPT20HL2, RP3-477O4.5, RP11-457I16.4, RP11-339F13.2, TMPRSS11GP, CICP13, ELOA3DP, BRS3, TRIM60P15, SPRR2B, RP3-431A14.4, CRP, GUCY2F, RP11-41L14.1, CTD-2014B16.1, OR4K15, POM121L1P,
OR2AG1, STRCP1, TLK1P1, RARRES2P1, CICP5, UMOD, OR5B19P, LGALS9B, PPP1R26P3, LILRA1, TMEM174, TSPO2, BPIFA4P, FOXD4L6, RP11-344N17.9, PARVG, C11orf40, AVPR2, KNCN, RP11-131O15.2, AC018892.9, DUX4L34, PDHA2, BX842568.2, TMEM82,
VWC2L, APOA5, RAB28P2, KYNUP2, RP11-64C12.7, HK3, GRK1, ENTR1P1, RP11-216N14.5, ENPP7P11, AC013444.1, CTD-2501O3.2, LPA, IL17REL, RPSAP34, DUX4L18, TRIM53AP, MIOXP1, LACTBL1, BPIFB6, RP11-486O13.5, RP11-275N1.3, RP11-529A4.15, CTD-2649C14.1, RP11-338N12.1,
CTD-3073N11.7, KRTAP8-3P, ZSWIM5P3, OR5BM1P, WBP1LP11, IGHV3OR16-7, RP11-93B21.1, DUX4L28, RP4-552O12.1, RP11-684B2.5, IGKV2OR22-3, ZNF114P1, MTND1P24, HSFY1P1, RP11-746P2.3, OR4C15, CRISP1, RP11-10G15.4, ACY3, TRBV17, OR4F17, MTCYBP21, OR13F1, VN1R28P, MOB1AP2,
FAM90A12, RP11-480D4.4, OR4L1, RP11-192B18.1, RP4-620E11.5, CPXCR1, TRIM49B, AFM, OR5BK1P, RP11-326A19.2, RP11-790I12.6, SBF1P1, OR51G2, RP11-747I9.1, RP3-419C19.3, RP11-118H4.3, CICP20, CST9, CYP2C19, AC008132.14, PCNPP2, OR5M12P, PTP4A1P4, TLR12P, SLC25A6P6

Transcription factor: TFDP3 (transcription factor Dp family member 3)
